Organism: Homo sapiens
Source: CellMarker 2.0
Tissue: Intestine
Condition: Colorectal Cancer

Marker genes (4):
- α-SMA: experiment (PMID 35241150)
- COL1A2 (collagen type I alpha 2 chain): experiment (PMID 33463049)
- vimentin: experiment (PMID 35241150)
- DCN (decorin): experiment (PMID 33463049)

Cell type: Fibroblast, Intestine, Colorectal Cancer
Cell Ontology: CL:0000057
Papers: Multiregion single-cell sequencing reveals the transcriptional landscape of the immune microenvironment of colorectal cancer. Clinical and translational medicine 2021 (PMID 33463049) | Tumor bud-derived CCL5 recruits fibroblasts and promotes colorectal cancer progression via CCR5-SLC25A24 signaling. Journal of experimental & clinical cancer research : CR 2022 (PMID 35241150)
